Organism: Xenopus laevis
Source: Gene Ontology annotations
Aspect: biological process
Evidence codes: IMP mutant phenotype; ISS sequence or structural similarity

Genes annotated directly (2):
- sfrp5.L (secreted frizzled-related protein 5 L homeolog): acts upstream of or within, IMP PMID:18981481
- znrf3.S (zinc and ring finger 3 S homeolog): acts upstream of or within, ISS

GO term: negative regulation of non-canonical Wnt signaling pathway
Any process that stops, prevents, or reduces the frequency, rate or extent of non-canonical Wnt signaling pathway.
Identifier: GO:2000051
Synonyms: negative regulation of beta-catenin-independent Wnt receptor signaling pathway; negative regulation of non-canonical Wnt receptor signaling pathway; negative regulation of non-canonical Wnt receptor signalling pathway; negative regulation of non-canonical Wnt-activated signaling pathway
Parent terms: is a negative regulation of Wnt signaling pathway; is a regulation of non-canonical Wnt signaling pathway
Regulates: negatively regulates non-canonical Wnt signaling pathway
